Organism: Homo sapiens
Source: Harmonizome dataset GeneRIF Biological Term Annotations
Set type: biological term
Association: gene-biological term associations from literature-supported statements describing functions of genes
Measurement: association by literature curation

Genes (7):
AGT AGTR1 APOE CRP GLA IL6 MTHFR

Set: wml
